# Adrenoleukodystrophy

Organism: Homo sapiens
Source: Enrichr library Jensen DISEASES
Set type: genes associated with a disease
Resource: http://diseases.jensenlab.org/

Genes (25):
- ST14 (ST14 transmembrane serine protease matriptase)
- COLQ (collagen like tail subunit of asymmetric acetylcholinesterase)
- PEX5 (peroxisomal biogenesis factor 5)
- ABCD3 (ATP binding cassette subfamily D member 3)
- PLXNB3 (plexin B3)
- SLC27A2 (solute carrier family 27 member 2)
- PEX14 (peroxisomal biogenesis factor 14)
- PHYH (phytanoyl-CoA 2-hydroxylase)
- ABCD2 (ATP binding cassette subfamily D member 2)
- ABCD1 (ATP binding cassette subfamily D member 1)
- ACSBG1 (acyl-CoA synthetase bubblegum family member 1)
- ACOX1 (acyl-CoA oxidase 1)
- ABCD4 (ATP binding cassette subfamily D member 4)
- PEX11A (peroxisomal biogenesis factor 11 alpha)
- ACSBG2 (acyl-CoA synthetase bubblegum family member 2)
- CAT (catalase)
- DCAF8 (DDB1 and CUL4 associated factor 8)
- HSD17B4 (hydroxysteroid 17-beta dehydrogenase 4)
- POMC (proopiomelanocortin)
- PEX16 (peroxisomal biogenesis factor 16)
- SLC25A17 (solute carrier family 25 member 17)
- GNPAT (glyceronephosphate O-acyltransferase)
- ELOVL1 (ELOVL fatty acid elongase 1)
- SCP2 (sterol carrier protein 2)
- BCAP31 (B cell receptor associated protein 31)
